Guillain-Barre Syndrome
Homo sapiens, miEAA, HMDD precursor

microRNAs (2):
hsa-mir-4717 hsa-mir-642b
